Organism: Homo sapiens
Source: Harmonizome dataset COMPARTMENTS Text-mining Protein Localization Evidence Scores
Set type: cellular component
Association: protein-cellular component associations from automated text-mining of biomedical literature
Measurement: association by text-mining

Genes (25):
- ANP32A (acidic nuclear phosphoprotein 32 family member A)
- ACAA2 (acetyl-CoA acyltransferase 2)
- ACAA1 (acetyl-CoA acyltransferase 1)
- LBR (lamin B receptor)
- BATF2 (basic leucine zipper ATF-like transcription factor 2)
- ACSL1 (acyl-CoA synthetase long chain family member 1)
- ETFB (electron transfer flavoprotein subunit beta)
- PSMA2 (proteasome 20S subunit alpha 2)
- BRD3 (bromodomain containing 3)
- CGA (glycoprotein hormones, alpha polypeptide)
- CLPB (ClpB family mitochondrial disaggregase)
- SCNN1G (sodium channel epithelial 1 subunit gamma)
- SDHA (succinate dehydrogenase complex flavoprotein subunit A)
- HAO1 (hydroxyacid oxidase 1)
- HAO2 (hydroxyacid oxidase 2)
- PHB1 (prohibitin 1)
- GLB1 (galactosidase beta 1)
- FBXO17 (F-box protein 17)
- PRDX6 (peroxiredoxin 6)
- SARS1 (seryl-tRNA synthetase 1)
- DECR1 (2,4-dienoyl-CoA reductase 1)
- MOG (myelin oligodendrocyte glycoprotein)
- GSTM1 (glutathione S-transferase mu 1)
- CD276 (CD276 molecule)
- SOX9 (SRY-box transcription factor 9)

Gene list: pha granule
An inclusion body located in the cytoplasm that consists of polyhydroxyalkanoate (PHA) molecules and associated proteins, surrounded by a phospholipid monolayer; the proteins include PHA synthase, PHA depolymerase and 3HB-oligomer hydroxylase, phasins (PhaPs), which are thought to be the major structural proteins of the membrane surrounding the inclusion, and the regulator of phasin expression PhaR. (Gene Ontology, GO_0070088)
